Organism: Mus musculus
Source: MSigDB 2026.2.Mm, Mammalian Phenotype Ontology

Members (9):
Gab2, Il3, Mcemp1, Ndst2, Pla2g3, Pla2g4a, Stat5a, Tpsab1, Tpsb2

Gene list: MP_ABNORMAL_MAST_CELL_DIFFERENTIATION
atypical production of or inability to produce a cell that is found in almost all tissues, containing numerous basophilic granules and capable of releasing large amounts of histamine and heparin upon activation
Exact source: MP:0005462
